Organism: Homo sapiens
Source: Harmonizome dataset DisGeNET Gene-Disease Associations
Set type: disease
Association: gene-disease associations curated from genetic association studies
Measurement: genetic association by data aggregation from genome-wide association and other genetic association studies

Genes (40):
ADA, ADAM10, AIF1, APOE, APP, CBLL2, CCL2, CCL8, CD40, CD40LG, CD9, CDK5, CHP1, CLU, CREB5, CSF2, DCLRE1C, E2F1, F2RL3, FGF1, HMOX1, IGF2R, ITIH4, LAMC2, LIG4,
MUL1, NOS2, NRSN1, OPRM1, PAWR, PDGFB, PRKN, SPP1, SST, TMED2, TNF, TNFRSF1A, TPPP, XRCC5, ZNF175

Gene list: Hiv Encephalitis
Link: https://www.disgenet.org/browser/0/1/0/C0276548
